# PMC2932691-pgen.1001090.s005.xls-del2218-Table S3D Deleted Genes In HCC2218 Cells Of Which The Protein Levels Are Either Two-Fold Up Or Down-Regulated

Organism: Homo sapiens
Source: Enrichr library Rummagene signatures
Set type: gene sets mined from supplementary tables of open-access papers
Resource: https://rummagene.com/

Labelled up (37):
AGRN ASAH1 ATP1B3 CAB39L CCDC25 CDH1 CHD3 CRYL1 CTSB DHRS3 DNAJC13 DOCK5 DPYSL2 EIF2A ESD FDFT1 GSTO1 GTPBP10 HACD2 ITGB5 KPNA3 LYAR MAP2K4 MAPT MBNL1
MRPL3 MSRA MTMR6 PDIA5 PLOD2 POMP PTK2B SLC7A1 SMPDL3B SSR3 SUGT1 WDR1

Study: PMC2932691
